Organism: Homo sapiens
Source: Rat Genome Database disease ontology annotations
Evidence codes: IAGP association of genotype and phenotype

Genes annotated directly (1):
- NF1 (neurofibromin 1): IAGP from ClinVar PMID:10712197

Disease: hemangioma of liver
Identifier: DOID:271
Synonyms: angioma of liver; hepatic angioma; hepatic hemangioma; liver angioma
Parent terms: is a hemangioma of intra-abdominal structure; is a hepatic vascular disease; is a liver benign neoplasm
